Organism: Arabidopsis thaliana
Source: miEAA, GO Annotations indirect mature

microRNAs (1):
ath-miR775

microRNA set: proteasome-mediated ubiquitin-dependent protein catabolic process (GO:0043161)
